Organism: Xenopus laevis
Source: Gene Ontology annotations
Aspect: biological process
Evidence codes: IEA electronic annotation; IMP mutant phenotype; ISS sequence or structural similarity

Genes annotated directly (3):
- dcaf13.L (DDB1 and CUL4 associated factor 13 L homeolog): acts upstream of or within, ISS
- ddx21.L (DEAD-box helicase 21 L homeolog): acts upstream of or within, IMP PMID:12851405; IEA
- ddx21.S (DEAD-box helicase 21 S homeolog): acts upstream of or within, IMP PMID:12851405; IEA

Genes annotated directly: acts upstream of or within, IEA (51):
- bop1.L (BOP1 ribosomal biogenesis factor L homeolog)
- bop1.S (BOP1 ribosomal biogenesis factor S homeolog)
- brix1.L (BRX1, biogenesis of ribosomes L homeolog)
- brix1.S (BRX1, biogenesis of ribosomes S homeolog)
- bud23.L
- dimt1.L
- dis3.L (DIS3 homolog, exosome endoribonuclease and 3'-5' exoribonuclease L homeolog)
- drosha.L (drosha ribonuclease type III L homeolog)
- eri1.L (exoribonuclease 1 L homeolog)
- esf1.L
- fbl.L (fibrillarin L homeolog)
- fbl.S (fibrillarin S homeolog)
- ftsj3.L (FtsJ RNA methyltransferase homolog 3 L homeolog)
- gemin4.L (gem nuclear organelle associated protein 4 L homeolog)
- heatr1.S (HEAT repeat containing 1 S homeolog)
- imp4.S (IMP4, U3 small nucleolar ribonucleoprotein S homeolog)
- las1l.L (LAS1-like, ribosome biogenesis factor L homeolog)
- las1l.S (LAS1-like, ribosome biogenesis factor S homeolog)
- mphosph10.L (M-phase phosphoprotein 10 (U3 small nucleolar ribonucleoprotein) L homeolog)
- pdcd11.L (programmed cell death 11 L homeolog)
- pin4.L (peptidylprolyl cis/trans isomerase, NIMA-interacting 4 L homeolog)
- pop7.L (POP7 homolog, ribonuclease P/MRP subunit L homeolog)
- pop7.S (POP7 homolog, ribonuclease P/MRP subunit S homeolog)
- ppan.L (peter pan homolog L homeolog)
- ppan.S (peter pan homolog S homeolog)
- pwp1.S (PWP1 homolog, endonuclein S homeolog)
- rbfa.S (ribosome binding factor A S homeolog)
- rexo4.L (REX4 homolog, 3'-5' exonuclease L homeolog)
- rexo4.S (REX4 homolog, 3'-5' exonuclease S homeolog)
- rpf1.L (ribosome production factor 1 homolog L homeolog)
- rpf2.S (ribosome production factor 2 homolog S homeolog)
- rrp15.L
- rrp15.S
- rrp1b.L
- rrp1b.S
- rrp8.L
- rrp8.S
- tbl3.L (transducin (beta)-like 3 L homeolog)
- tfb1m.L (transcription factor B1, mitochondrial L homeolog)
- tsr3.L
- utp11.L (UTP11, small subunit processome component L homeolog)
- utp14a.L (UTP14A, small subunit processome component L homeolog)
- utp15.L (UTP15, small subunit processome component L homeolog)
- utp15.S (UTP15, small subunit processome component S homeolog)
- utp18.L (UTP18 small subunit processome component L homeolog)
- utp25.L (UTP25, small subunit processor component L homeolog)
- utp25.S (UTP25, small subunit processor component S homeolog)
- wdr18.S (WD repeat domain 18 S homeolog)
- wdr36.L (WD repeat domain 36 L homeolog)
- wdr36.S (WD repeat domain 36 S homeolog)
- ybey.L (ybeY metalloendoribonuclease L homeolog)

Further genes annotated to more specific terms (21):
ddx52.L, ddx52.S, emg1.L, emg1.S, exosc10.L, mettl25b.L, nat10.L, nol11.L, nol11.S, nsun5.L, pes1.L, pes1.S, rpl35.L, rpl35.S, sde2.S, slx9.L, utp4.L, utp4.S, utp6.L, wdr12.S, zcchc4.S

GO term: rRNA processing
Any process involved in the conversion of a primary ribosomal RNA (rRNA) transcript into one or more mature rRNA molecules.
Identifier: GO:0006364
Parent terms: is a RNA processing; is a rRNA metabolic process; part of ribosome biogenesis
Child terms with annotated genes: rRNA modification (12); maturation of 5.8S rRNA (6); maturation of LSU-rRNA (8); endonucleolytic cleavage of tricistronic rRNA transcript (SSU-rRNA, 5.8S rRNA, LSU-rRNA) (1); maturation of SSU-rRNA (9); rRNA 3'-end processing (1)
